# congenital nonspherocytic hemolytic anemia

Organism: Mus musculus
Source: Alliance of Genome Resources disease annotations
Evidence codes: IEA electronic annotation; TAS traceable author statement

Any one of a group of congenital hemolytic anemias in which there is no abnormal hemoglobin or spherocytosis and in which there is a defect of glycolysis in the erythrocyte. Common causes include deficiencies in GLUCOSE-6-PHOSPHATE ISOMERASE; PYRUVATE KINASE; and GLUCOSE-6-PHOSPHATE DEHYDROGENASE.

Associated genes (6):
- Ak1 (adenylate kinase 1): implicated via orthology, IEA based on AK1 (Hsa)
- G6pd2 (glucose-6-phosphate dehydrogenase 2): implicated via orthology, IEA based on G6PD (Hsa), ZWF1 (Sce)
- G6pdx (glucose-6-phosphate dehydrogenase X-linked): implicated via orthology, IEA based on G6PD (Hsa), ZWF1 (Sce)
- Gpi1 (glucose-6-phosphate isomerase 1): implicated, TAS (Gpi1<b-m2Neu>) PMID:8417789; TAS (Gpi1<b-m1Neu>) PMID:8417789 | implicated via orthology, IEA based on GPI (Hsa)
- Hk1 (hexokinase 1): implicated via orthology, IEA based on HK1 (Hsa)
- Pklr (pyruvate kinase liver and red blood cell): implicated via orthology, IEA based on PKLR (Hsa)

Further genes annotated to more specific terms (13):
Gata1, Gclc, Gsr, Gss, Hba-a1, Hba-a2, Hbb-b1, Hbb-b2, Hbb-bh2, Hbb-bs, Hbb-bt, Nt5c3, Tpi1

Identifier: DOID:2861
Synonyms: chronic nonspherocytic hemolytic anemia; CNSHA; congenital nonspherocytic hemolytic anaemia; hereditary nonspherocytic hemolytic anaemia; hereditary nonspherocytic hemolytic anemia; HNSHA
Parent terms: is a congenital hemolytic anemia
Child terms with annotated genes: triosephosphate isomerase deficiency (1); congenital nonspherocytic hemolytic anemia 1 (2); congenital nonspherocytic hemolytic anemia 3 (1); congenital nonspherocytic hemolytic anemia 4 (1); congenital nonspherocytic hemolytic anemia 5 (1); congenital nonspherocytic hemolytic anemia 8 (1); congenital nonspherocytic hemolytic anemia 9 (1); congenital nonspherocytic hemolytic anemia 10 (1); congenital nonspherocytic hemolytic anemia 2 (1); Heinz body anemia (8); congenital nonspherocytic hemolytic anemia 7 (1); congenital nonspherocytic hemolytic anemia 6 (1); favism (1)
